Gene set: DNAI2
Species: Homo sapiens
Database: Enrichr library BioPlex 2017
Set type: proteins that physically interact with the named protein or belong to its complex
Resource: http://bioplex.hms.harvard.edu/

Genes (10):
CCT2, CCT3, CCT4, CCT5, CCT6A, CCT6B, CCT7, MYO1D, STIP1, TCP1
